Organism: Macaca mulatta
Source: Gene Ontology annotations
Aspect: biological process
Evidence codes: IEA electronic annotation

Genes annotated directly (1):
- SMO (smoothened, frizzled class receptor): involved in, IEA

Further genes annotated to more specific terms (5):
- CDHR2 (cadherin related family member 2)
- FAP (fibroblast activation protein alpha)
- LATS2 (large tumor suppressor kinase 2)
- PAK1 (p21 (RAC1) activated kinase 1)
- STK3 (serine/threonine kinase 3)

GO term: contact inhibition
The series of events in which information about the density of cells in a population is received by direct cell-cell contact and is converted into a molecular signal, resulting in the cessation of cell growth or proliferation.
Identifier: GO:0060242
Parent terms: is a detection of cell density
Child terms with annotated genes: negative regulation of cell growth involved in contact inhibition (3); negative regulation of cell proliferation involved in contact inhibition (2)
